Relations of Homo sapiens ZNF513 in curated interaction databases, through Pathway Commons

ZNF513 interacts with DNMT3A (IntAct/BioGRID) [PMID 32296183]; KAT5 (IntAct/BioGRID) [PMID 25416956]; PPARGC1B (IntAct/BioGRID) [PMID 20211142]; RRBP1 (IntAct/BioGRID) [PMID 30021884]; UQCRC1 (IntAct) [PMID 32814053]; ZFP64 (IntAct/BioGRID) [PMID 20211142]; ZZZ3 (IntAct/BioGRID) [PMID 20211142].